Louping ill virus: curated Gene Ontology annotations
Source: UniProt-GOA
Evidence codes: ISS sequence or structural similarity

extracellular region (cellular component, GO:0005576)
- P22338 (Genome polyprotein): located in, ISS

host cell cytoplasm (cellular component, GO:0030430)
- P22338: located in, ISS

host cell endoplasmic reticulum membrane (cellular component, GO:0044167)
- P22338: located in, ISS

host cell nucleus (cellular component, GO:0042025)
- P22338: located in, ISS

virion membrane (cellular component, GO:0055036)
- P22338: located in, ISS

ATP hydrolysis activity (molecular function, GO:0016887)
- P22338: enables, ISS

ribonucleoside triphosphate phosphatase activity (molecular function, GO:0017111)
- P22338: enables, ISS
